Organism: Mus musculus
Source: Alliance of Genome Resources disease annotations
Evidence codes: IEA electronic annotation

Associated genes (1):
- Myo7a (myosin VIIA): implicated via orthology, IEA based on MYO7A (Hsa)

Disease: autosomal dominant nonsyndromic deafness 11
An autosomal dominant nonsyndromic deafness that is characterized by postlingual onset in the first decade of life with a flat or gently downsloping audioprofiles and has material basis in mutation in the MYO7A gene on chromosome 11q13.
Identifier: DOID:0110543
Synonyms: autosomal dominant deafness 11; autosomal dominant nonsyndromic hearing loss 11; DFNA11
Parent terms: is a autosomal dominant nonsyndromic deafness
